morphogenesis of an epithelium
Mus musculus, Gene Ontology annotations

The process in which the anatomical structures of epithelia are generated and organized. An epithelium consists of closely packed cells arranged in one or more layers, that covers the outer surfaces of the body or lines any internal cavity or tube.

Identifier: GO:0002009
Synonyms: epithelium morphogenesis
Parent terms: is a tissue morphogenesis; part of epithelium development
Child terms with annotated genes: morphogenesis of a polarized epithelium (53); morphogenesis of an epithelial sheet (60); morphogenesis of an endothelium (15); morphogenesis of embryonic epithelium (182); morphogenesis of follicular epithelium (1); initiation of neural tube closure (1); epidermis morphogenesis (46); convergent extension (16); epithelial tube morphogenesis (383); morphogenesis of an epithelial fold (22); dichotomous subdivision of an epithelial terminal unit (11); lateral sprouting from an epithelium (9); prostate gland epithelium morphogenesis (29); morphogenesis of a branching epithelium (206); renal vesicle morphogenesis (12); nephron epithelium morphogenesis (82); thymus epithelium morphogenesis (2)
Aspect: biological process
Further genes annotated only to more specific terms: 512
Evidence codes: IBA biological aspect of ancestor; IEA electronic annotation; IEP expression pattern; IGI genetic interaction; IMP mutant phenotype; ISO sequence orthology

Genes annotated directly (25):
- Ca2 (carbonic anhydrase 2): acts upstream of or within, IMP PMID:16217040
- Ca9 (carbonic anhydrase 9): acts upstream of or within, IMP PMID:16217040
- Crygs (crystallin, gamma S): acts upstream of or within, IMP PMID:12079281
- Enpp1 (ectonucleotide pyrophosphatase/phosphodiesterase 1): involved in, IMP (part of sensory perception of sound; occurs in middle ear) PMID:27959908
- Fgfr3 (fibroblast growth factor receptor 3): acts upstream of or within, IMP PMID:17117437
- Fras1 (Fraser extracellular matrix complex subunit 1): acts upstream of or within, IMP PMID:15838507
- Frem2 (Fras1 related extracellular matrix protein 2): acts upstream of or within, IMP PMID:15838507
- Gli2 (GLI-Kruppel family member GLI2): acts upstream of or within, IMP PMID:16707121
- Hhex (hematopoietically expressed homeobox): acts upstream of or within, IMP PMID:17580084
- Hoxa5 (homeobox A5): acts upstream of or within, IMP PMID:9441679
- Hoxb13 (homeobox B13): acts upstream of or within, IMP PMID:12668621
- Krt12 (keratin 12): involved in, IMP PMID:26758872; IBA; ISO
- Krt16 (keratin 16): involved in, IMP PMID:24218583; IBA
- Krt17 (keratin 17): acts upstream of or within, IGI with Krt6a PMID:15601842; IGI with Krt6b PMID:15601842 | involved in, IBA
- Krt6a (keratin 6A): acts upstream of or within, IGI with Krt6b PMID:15601842; IGI with Krt17 PMID:15601842 | involved in, IMP PMID:10866680
- Krt6b (keratin 6B): acts upstream of or within, IGI with Krt6a PMID:15601842; IGI with Krt17 PMID:15601842
- Pcdh15 (protocadherin 15): acts upstream of or within, IMP PMID:11138007
- Ripk4 (receptor-interacting serine-threonine kinase 4): involved in, IEA; ISO
- Serpinb5 (serine (or cysteine) peptidase inhibitor, clade B, member 5): acts upstream of or within, IMP PMID:18593913
- Tbx4 (T-box 4): acts upstream of or within, IMP PMID:12508227
- Tbx5 (T-box 5): acts upstream of or within, IMP PMID:12508227
- Timeless (timeless circadian clock 1): involved in, IEP PMID:10963667
- Tnc (tenascin C): involved in, IMP PMID:18950615
- Vcl (vinculin): involved in, ISO
- Wnt5a (WNT family member 5A): acts upstream of or within, IMP PMID:15073149

Genes annotated directly: involved in, IBA (29):
- Krt42 (keratin 42)
- Krt23 (keratin 23)
- Krt33b (keratin 33B)
- Krt27 (keratin 27)
- Krt31 (keratin 31)
- Krt20 (keratin 20)
- Sox8 (SRY (sex determining region Y)-box 8)
- Krt33a (keratin 33A)
- Krt39 (keratin 39)
- Krt25 (keratin 25)
- Krt24 (keratin 24)
- Krt35 (keratin 35)
- Krt32 (keratin 32)
- Krt26 (keratin 26)
- Krt15 (keratin 15)
- Greb1l (growth regulation by estrogen in breast cancer-like)
- Krt10 (keratin 10)
- Greb1 (gene regulated by estrogen in breast cancer protein)
- Krt34 (keratin 34)
- Dag1 (dystroglycan 1)
- Krt19 (keratin 19)
- Krt40 (keratin 40)
- Krt13 (keratin 13)
- Krt36 (keratin 36)
- Krt14 (keratin 14)
- Sox10 (SRY (sex determining region Y)-box 10)
- Sox9 (SRY (sex determining region Y)-box 9)
- Krt9 (keratin 9)
- Krt28 (keratin 28)

Genes annotated directly: involved in, IEA (8):
Yap1, Foxf1, Jag1, Jag2, Megf8, Foxq1, Dll4, Foxf2

Shown not to apply (2):
Cited2, Cited1

Complexes and other annotated entities (1):
- Tenascin-C complex: involved in, IMP PMID:18950615
